Organism: Homo sapiens
Source: Harmonizome dataset TISSUES Text-mining Tissue Protein Expression Evidence Scores
Set type: tissue
Association: protein-tissue associations from automated text-mining of biomedical literature
Measurement: association by text-mining

Genes (18):
SETD2, ATG7, PDGFB, JAK3, PI3, RUNX1, EPOR, XIAP, HDAC9, IL3, JAK2, CASP3, CASP9, BCL2L1, ABCB1, AKT1, CASP8, MTOR

Gene set: acute megakaryoblastic leukemia cell
Acute megakaryoblastic leukemia is a form of leukemia where a majority of the blasts are megakaryoblastic. (BRENDA Tissue and Enzyme Source Ontology, BTO_0004963)
